# intracellular signaling cassette

Organism: Gallus gallus
Source: Gene Ontology annotations
Aspect: biological process
Further genes annotated only to more specific terms: 377
Evidence codes: IEA electronic annotation

An intracellular signaling module that is part of larger signaling pathways that can be initiated either intracellularly or by cell surface receptors. Intracellular signaling cassettes are discrete signaling units that are often shared by multiple signaling pathways.

Genes annotated directly (1):
- TRAF6 (TNF receptor associated factor 6): involved in, IEA

Identifier: GO:0141124
Synonyms: intracellular signaling cascade; intracellular signaling module
Parent terms: is a intracellular signal transduction
Child terms with annotated genes: MAPK cascade (78); canonical NF-kappaB signal transduction (17); small GTPase-mediated signal transduction (148); calcium-mediated signaling (69); nitric oxide-cGMP-mediated signaling (6); non-canonical NF-kappaB signal transduction (12); phosphatidylinositol 3-kinase/protein kinase B signal transduction (29); SMAD protein signal transduction (19); integrated stress response signaling (13); cAMP/PKA signal transduction (6); phospholipase C/protein kinase C signal transduction (2)
